Organism: Homo sapiens
Source: Enrichr library DisGeNET
Set type: genes associated with a disease
Resource: https://www.disgenet.org

Genes (14):
- PLB1 (phospholipase B1)
- CXCL1 (C-X-C motif chemokine ligand 1)
- NUCLEOLIN (nucleolin multifunctional protein)
- CD163 (CD163 molecule)
- YWHAZ (tyrosine 3-monooxygenase/tryptophan 5-monooxygenase activation protein zeta)
- SERPINE1 (serpin family E member 1)
- FLT4 (fms related receptor tyrosine kinase 4)
- NOX4 (NADPH oxidase 4)
- CCL2 (C-C motif chemokine ligand 2)
- PDPN (podoplanin)
- PLA2G1B (phospholipase A2 group IB)
- FOSB (FosB proto-oncogene, AP-1 transcription factor subunit)
- PROX1 (prospero homeobox 1)
- COL18A1 (collagen type XVIII alpha 1 chain)

Gene list: Hemangioendothelioma
